Organism: Homo sapiens
Source: Harmonizome dataset COMPARTMENTS Text-mining Protein Localization Evidence Scores 2025
Set type: cellular component
Association: protein-cellular component associations from automated text-mining of biomedical literature
Measurement: association by text-mining

Genes (815):
PCNA, POLL, FEN1, LRIG1, POLM, POLD1, REV3L, REV1, POLD3, EXO1, POLD2, DNA2, CDC45, TENT4A, RAD18, XRCC1, PIF1, WDHD1, MAD2L2, RAD52, POLH, MCM10, POLD4, ERCC1, APEX1,
MSH3, POLE, RAD51, LRIG3, PRIMPOL, MSH6, XPA, WRN, TOPBP1, OGG1, MUS81, MSH2, RAD23B, CDT1, ERCC2, PNKP, NEIL1, ERCC3, CDC6, UNG, TICRR, GINS4, ATAD5, MLH1, NTHL1,
FANCM, POLA1, BRCA2, PMS1, CHEK1, PMS2, GINS3, MUTYH, SLX4, RAD50, TOP1, UBE2V2, EME1, POLE4, SERPINA2, RFC2, BRIP1, RTEL1, RMI1, DDB2, CLSPN, BRCA1, HLTF, RAD17, ATRX,
RAD9A, TIPIN, RBBP8, ATM, XRCC4, POLDIP2, CHEK2, SMUG1, APTX, SMARCAL1, NEIL3, POLE2, DBF4, POLI, TP53BP1, TDP1, RFC5, HUS1, XRCC6, TOP3A, TDG, SLX1A, PARP1, UBE2N, PRKDC,
TIMELESS, FANCD2, ZRANB3, RFC4, POLE3, PRIM1, RFC3, POLG2, SHPRH, XRCC5, DDB1, MCM4, POLR1B, PRIM2, ATRIP, NHEJ1, NEIL2, RECQL, LIG4, WRNIP1, POLA2, SSBP1, STN1, MLH3, SLC19A1,
SPRTN, CHTF18, ERCC6, FBH1, PALB2, POLR1A, CDC7, RECQL4, TP53, USP1, MPG, RECQL5, MCM6, CDC27, POLN, ERCC4, TRAIP, DDX11, MBD4, FANCI, RAD54B, MCM3, XPC, TERF1, UBE2K,
CETN2, RNF8, DTL, GEN1, XAB2, MCM5, MMS19, PAICS, PARP2, WWOX, CHTF8, TDP2, CDK2, RAD51C, RNASEH2B, FANCA, H2AC20, MRC1, ERCC8, H2AC19, RAD51AP1, XRCC3, UVSSA, H2AX, RNASEH2A,
SMC5, ALKBH1, RMI2, GTF2H1, DSCC1, BLM, SLCO6A1, PAXX, GTF2H4, CUL4A, CCNA1, WEE1, RADX, FHIT, SHLD2, RPA3, CCNA2, POLDIP3, H3-3B, WDR48, ORC5, DNAH8, PCLAF, CDPF1, NSMCE2,
RNF168, ORC6, MDC1, GTF2H5, MYC, FAAP24, RAD51D, GTF2H2, H2BC21, H3-5, H3C13, H3-7, H3-4, APEX2, CDK1, ALKBH2, SRSF1, NUBP2, TTK, UBE2I, TOP2A, HELQ, CTC1, FOXN2, BOD1L1,
KMT5A, SMARCA2, MGMT, PARG, DCLRE1A, CIAPIN1, HMCES, BARD1, SETX, RAD51B, MND1, USP7, FBF1, SLX4IP, SMC6, EME2, SHLD1, APOBEC3B, FAAP20, NUDT1, SMARCA4, PAXIP1, MMS22L, SPO11, TINF2,
APLF, CCNH, APOBEC3A_B, CIAO1, DLL3, POLK, ESCO1, MPPE1, FANCL, SUPT16H, FANCF, GTF2H3, RFWD3, CDC25A, AICDA, MDM2, FANCC, TERT, ERCC5, ETAA1, APBB1, ORC4, TOP1MT, ENDOV, BIVM-ERCC5,
E2F1, ORC3, FANCG, DAXX, TWNK, VCP, DNMT1, CCNL2, TONSL, CDA, FAAP100, ASF1A, MRE11, FANCE, FAN1, NUDT15, EP300, RNASEH2C, SHLD3, CDK7, POT1, ZNF44, ZNF763, ZNF501, ZNF629,
ZNF436, ZGRF1, ZNF569, UBE2A, DONSON, UBL3, XRCC2, CIAO2B, SAMHD1, TINAGL1, PARP3, PIAS4, MCM8, PIAS2, DNTT, GINS1, ARTN, ZNF2, CUL4B, UIMC1, EXOG, ALDH7A1, NDOR1, CIAO3, UHRF1,
DLL4, RBX1, SEM1, MGME1, UBE2T, ADCY10, ALKBH3, HFM1, H4C15, H1-0, RAD23A, GAPDH, POTEF, CDK4, H4C7, RRAD, MAGEA4, TFF2, TCEA1, SIRT1, ERCC6L, SEPTIN7, TCEA2, NEDD8, SLC10A1,
HMGN1, TCEA3, MSH5, ZNF827, KCNJ11, MMUT, RBMY1D, FSBP, FXN, CHD7, AASDHPPT, H2AZ1, PHGDH, SUMO1, RCHY1, HROB, RRM2B, NRAS, LOC102723407, SLC25A37, HPRT1, H3C7, MCM7, DUT, DIAPH2,
ATMIN, MCM9, GGH, FANCB, SENP3, EEPD1, PTEN, HDAC1, SIVA1, POLR2A, ASF1B, PIAS1, TYMS, TCHP, UBA1, CKMT2, CKMT1B, MTBP, CIZ1, CKB, NPLOC4, CKM, DCLRE1B, PLK1, DCLRE1C,
GATAD2B, ENTREP2, TK2, SMARCAD1, CENPX, CDKN2A, CDC25C, CIAO2A, UPF1, ZUP1, KCTD13, RNF20, PXDNL, CGAS, SLC38A3, RNF4, MNAT1, H2BK1, PXDN, H2BW2, H2BW1, DDX1, SCAI, H2BC12L, H2BC13,
SMARCA5, H2BC18, H2BC14, H2BC26, H2BC9, H2BC17, H2BC15, RPA4, H2BC11, RRM2, H2BC3, SETD2, H2BC12, HERC5, SIRT2, NFS1, H2BC4, H2BC1, TRIP13, KAT5, H2BC5, TREX1, ERH, SLC25A15, UBE2B,
MCMBP, PIK3CA, ABL1, NR3C1, ZMPSTE24, FBXW7, ANO1, ELOA2, ABRAXAS2, HNRNPU, PTP4A2, SENP6, CDC20, RNF2, CCNB1, HORMAD1, HMGB1, ALYREF, PRELID1, CD274, EGFR, UBD, GMNN, CENPS-CORT, CDC42EP3,
MSH4, CASP3, KAT2B, PHF20, CUL1, HRAS, FBXO5, SLF1, SLC6A4, CDKN3, CHAF1A, BRAF, LGALS4, CCNO, USP11, APOBEC1, TXN2, EXO5, TSPYL5, LMNA, PRPF19, RTF2, UBE2D3, DEDD, GADD45A,
MRNIP, ISG15, FBRSL1, DKC1, PIK3CB, E2F4, CDK12, DHFR, CTCF, CDK6, SKP1, CLSTN1, TERF2, CUL2, ESR1, LMNB1, NPM1, GTF2E2, CDC5L, PIK3CG, RNF7, OR6C4, ELOA, UBE2M, CELA1,
UBE2D2, RNF169, SRCAP, HSP90AB1, USP47, TBCE, OR10A7, EXD2, KAT2A, SLF2, HSP90AA1, TBP, UBA2, NR2C2, P3H1, PPM1D, SMARCA1, MTOR, HORMAD2, TRIM25, KAT7, SSRP1, PGK1, HDAC2, AQR,
ZBTB1, DIAPH3, CCDC86, CTNNB1, LRR1, ACD, DHX9, FOXM1, TBL1X, UXT, AKT1, RNASEH1, CHD1L, GTF2I, SUPT4H1, CYREN, ESCO2, RNF138, YBX1, PDS5B, REEP5, HDAC9, POLR2I, ERBB2, CCNB2,
PDS5A, SUB1, CTBP1, RFX1, SWSAP1, CTLA4, PKMYT1, UBE2V1, EZH2, SART3, DHH, SIRT6, DDX5, ABCB7, CHD4, UBE2S, SLPI, OR5H1, SUV39H1, PIK3C3, JUN, FUS, ANXA5, SETD1A, PRMT5,
MTHFD2, CKS1B, RCC1, LRWD1, DNTTIP1, YIPF2, RRP7A, RPS6KB1, NXT1, HIF1A, FMR1, SULT1E1, RPRD1A, SMC3, TFPI, ANXA6, SEPTIN3, POLR3F, UFD1, DHX36, COPS5, CUL5, LAMC3, USP43, CD8A,
RNF111, TOP2B, PSME4, CENPA, SDE2, GTF2H2C, POLRMT, PARPBP, STK11, CCND1, DHFR2, ENDOG, CST11, HELB, SUMO2, ACO1, INIP, SMG1, DGUOK, AMACR, DCAF1, UBR5, MTHFD1L, COASY, CRYBG1,
HNRNPUL1, USP45, APOBEC3G, UBR1, SF3B2, WAPL, AKR1C2, UBXN7, RRM1, SMARCC1, DCAF17, BMPR1A, SPIDR, CINP, MYB, AURKB, TNFAIP1, HELLS, MYCN, MYSM1, CUL3, KLK11, LMNB2, GAN, FAF1,
PKM, WRAP53, ZNF83, GPR180, CA10, LARP4B, SFXN4, BCL2, SETMAR, RUMY1, GLB1, GPN1, LYRM2, PRMT1, CALML4, CALML6, CALML3, CALML5, AP5Z1, NOP10, TGFB1, CALM3, HAT1, MTHFD1, ZNF274,
PROC, SMAD4, APIP, PRKACB, FZR1, CTXN2, ARID1A, BUB3, BAZ1A, METTL3, ANKRD62, RAD54L, ADAR, IFNA1, MECP2, BRD4, RNF40, SETDB1, NHP2, PBRM1, ZRANB1, XPO6, BRWD3, ZNF605, SEPTIN8,
ABCE1, GTF2E1, ACO2, ELOF1, HNRNPA1, NFKB1, UBXN10, NR2F2, H2AC21, IZUMO1, MAPK1, PRKCA, DNMT3A, CLMP, NIBAN1, DNTTIP2, POLR2J, DNASE1, ING1, TREX2, DNMT3B, SUPT5H, CSNK2A2, SWI5, HID1,
RPRD1B, ZBED8, ADPRS, POLR3C, CCNF, BRCC3, RAG1, HDAC3, PRKACG, CREB1, RBBP7, ARHGEF5, USP19, AFAP1, CETN3, FAM9C, CLCF1, RAD21, OR5L1, GTF3A, DROSHA, PIK3C2A, HDAC8, TFDP1, AP1G2,
IDH1, CHFR, PARP10, DAND5, TG, CD4, PLP1, MAF, PMEPA1, EHMT2, LOX, IL6, UBA7, ATXN7, VPS26C, CAND1, USP18, CASP9, MACROH2A1, RBL2, NONO, MED17, SPSB4, MYH1, AREG,
TET1, PYDC1, OBI1, IMPDH1, H2AC11, INTS3, CTBP2, ZNF451, POLR2K, CAPN1, VNN2, SLC38A11, BUB1B, APOBEC4, TNKS

Gene list: Delta DNA polymerase complex
A multimeric DNA polymerase enzyme complex which differs in composition amongst species; in humans it is a heterotetramer of four subunits of approximately 125, 50, 68 and 12kDa, while in S. cerevisiae, it has three different subunits which form a heterotrimer, and the active enzyme is a dimer of this heterotrimer. Functions in DNA replication, mismatch repair and excision repair. (Gene Ontology, GO_0043625)
Link: http://amigo.geneontology.org/amigo/term/GO:0043625
